Disease: Serum albumin measurement
Species: Homo sapiens
Database: DisGeNET, all sources
UMLS: C0523465
Class: Laboratory Procedure

Score 0.1 to 0.3 (433):
ABAT, ABCA1, ABO, ACADL, ACADS, ACADVL, ADAM10, ADH4, AP1G1, ALK, AMPD3, APOA1, APOB, APOC1, APOC3, APOE, AQP9, ATP2B2, BICD1, BMP6, MYRF, TMEM258, DAGLA, CAV2, CD5,
CD6, CD68, CETP, CHRNA3, COL9A1, CPS1, CPT1A, CTNND2, DGKB, ACE, DLG4, DPYD, CELSR2, EHHADH, ESRRG, EXT1, F12, FCGRT, FEN1, FGF12, FGF13, GPC5, FTH1, GABRB3, GATM,
GCK, GCKR, GRK6, GRID1, GRIN2B, GRM5, HCK, NRG1, HLA-B, HMGCR, HPN, HPR, HPS1, ITPKB, ITPR2, KCNJ1, KLKB1, LDLR, LIPC, FADS1, FADS3, LOXL2, LPA, LPL, LTA4H,
CYP4F3, MIP, TRPM1, MMP9, MSH3, MTNR1B, MYL1, MYO1E, MYO6, MYT1, NCAM1, NELL1, OPCML, PAPPA, PRKN, SERPINA5, PDE4D, PF4, PIGR, PIK3C2G, PLD1, SERPINF2, PLTP, PON1, PPID,
PSMC3, PTPRD, PTPRG, NECTIN2, RAB3IL1, RAB5C, RBMS2, REV3L, RFC5, RGS12, RPS11, RREB1, ST6GAL1, SIM1, SLAMF1, SLC1A4, SLC6A13, SLC12A1, SLCO2A1, SLC22A3, SMARCA4, UAP1, ST14, STK4, TAT,
TGM4, THRB, CLEC3B, TTC4, SCGB1A1, USP1, BEST1, ZNF19, ZNF91, ALMS1, AP3B2, SLC14A2, CLTCL1, FZD9, PIP5K1B, DGKD, CYP4F2, BCAS1, CADPS, ABCB11, TNFSF13, INPP4B, ALDH1A2, ZPR1, TIMELESS,
HERC1, TNFSF18, NAT8, BAZ1B, PKD2L1, SEMA5A, SYT7, FCMR, BCL7B, PLAA, FADS2, ARHGEF6, ADAMTS3, MRPL33, GTF2IRD1, BABAM2, ENTPD4, PCDHA9, MLEC, SNX17, DHX38, IST1, CTIF, CEP350, MAGI2,
SV2B, UST, FARP1, TOMM40, SLCO1B1, ST6GALNAC2, CELF2, TNFSF13B, YME1L1, PPARGC1A, IL24, TREH, GPN1, NLGN1, PLEKHA6, ZP1, MYH15, EXOSC7, PHLPP2, PDXDC1, ANKLE2, TBC1D9, RGL1, PMPCA, ZFR2,
CAMTA1, ADGRL2, SYNE1, MLYCD, TMED3, GRIP1, TNFRSF13B, DAAM2, ELP5, SSBP3, KIAA1549L, NGDN, CNTNAP2, DNM3, MYRF-AS1, ZBTB20, SLC17A5, TBL2, MORC1, GLS2, BBS9, RBMS3, OSGIN1, CHST11, MLXIPL,
MRPL30, LRP1B, PCBP3, HAO1, SIAE, UGT1A10, UGT1A8, UGT1A7, UGT1A6, UGT1A5, UGT1A2P, UGT1A9, MINDY2, UGT1A4, UGT1A1, UGT1A3, RRN3, RBFOX1, RNF111, CDKAL1, TXNL4B, VPS37C, MTPAP, OLAH, STK32B,
ZNF821, FRMD4A, RADIL, CSGALNACT1, ERBIN, PCDHAC2, PCDHAC1, PCDHA13, PCDHA12, PCDHA11, PCDHA10, PCDHA8, PCDHA7, PCDHA6, PCDHA5, PCDHA4, PCDHA3, PCDHA2, PCDHA1, UGGT1, ANKS1B, BMAL2, ATXN7L3, PDSS2, SLC45A4,
SPC25, ARID1B, SORCS2, FAM234B, G6PC2, BACH2, ZNF335, PCIF1, CSMD1, CPEB1, MFSD1, AGXT2, WNK1, PHF23, LRRC2, ZMAT4, SCD5, LRRTM4, PNPLA3, TSGA10, TSEN2, PMFBP1, LRRC2-AS1, CHD6, SPATA31H1,
LRRC8C, SLC37A3, ZNF512, PSRC1, UNC119B, PYROXD2, BUD13, RSPO3, CGNL1, FRMD5, MIR22HG, TRIM5, DOCK7, NAV1, TPD52L3, COX19, ANKRD30A, SLC60A2, MARVELD3, LMBRD2, PXYLP1, TBC1D27P, HOGA1, RPLP0P2, UHRF2,
DNTTIP1, APOA5, SLC16A10, SPPL3, AGBL1, NTAN1, TSHZ2, ZPLD1, SYNPR, RALYL, TEKT5, AQP4-AS1, CNIH3, IGSF5, LINC01104, KANSL1L, CMTM8, PPM1K, ABCA13, AMOTL1, TTC39B, SHOC1, AMN1, ALMS1P1, SLC39A11,
OPN5, TMED4, ZBTB38, CERS6, EIF2S3B, BCL6B, STEAP1B, WDR72, NEGR1, OFCC1, SPRYD4, HECTD4, KSR2, CPEB1-AS1, FBXL22, LAMA1, SLC9A9, CYP4V2, SCARA5, NKAIN3, LINC01692, EHHADH-AS1, VWA2, GLDN, ATXN1L,
PKD1L3, CRACDL, SEPTIN14, ACSM2B, GALNT18, ATP9B, DMBT1L1, PRAMEF12, SPINT4, SHC4, KNOP1, LINC00511, LINC02245, CCSER1, TNFSF12-TNFSF13, DNAJB3P, LINC00595, CELF2-AS2, IGFL4, TRAF3IP2-AS1, LINC01192, NALF1, SDHAP3, GOLGA2P6, HPN-AS1,
MKRN2OS, USP3-AS1, TAT-AS1, RPL17P11, MIR1908, DAAM2-AS1, LINC01094, LINC02733, MCPH1-AS1, GMDS-DT, MROH7-TTC4, LINC01311, LINC00457, LINC00559, LINC01877, BMAL2-AS1, LIPC-AS1, LINC02069, LINC02702, MEF2C-AS1, LINC02217, ZBTB20-AS5, LINC01440, LINC01499, APOA1-AS,
PPM1K-DT, LINC02386, LINC02343, LINC02331, LINC01684, CNIH3-AS1, LINC02144, LINC02055
